Organism: Homo sapiens
Source: ChEA3 tissue library, ovary
Content: genes co-expressed with the factor in samples of this tissue

Co-expressed genes (300):
CXCR1, ADGRG3, IL1R2, LILRA3, LILRB3, CSF3R, AC008984.7, ACTBP8, SLC11A1, MTCO3P5, TNFRSF10C, RP1-229K20.8, MCEMP1, FLT1P1, RPL23AP71, OR10P1, AC097523.3, CEACAM4, MTND6P11, RP11-226P1.1, MKRN6P, AC008984.5, SIGLEC26P, MTCO2P5, MICOS10P2,
RP11-925D8.1, RP5-1053E7.3, RP11-632K21.6, P2RX1, OR8J2, AC079325.5, RP11-191A15.2, MTND5P21, SLA, UQCRC2P1, CTD-3088G3.8, RP11-278L15.7, CBLN2, ITGAX, ARL6IP1P1, AC092568.1, CEACAM16, RP11-299A16.1, RP11-22N12.2, RP5-837M10.1, ADGRE3, TREML4, OR52P2P, NCF2, HAUS1P2,
AC079325.6, AC090286.2, MAP2K1P1, MTND4P22, RNF149, RLBP1, TLR1, HCAR3, DDX10P1, RP11-1081L13.5, ITGAM, CXCR2, CTF2P, AC127383.1, PHC2, AC010522.1, FAM238A, RP4-576H24.4, AC011380.8, RP6-186E3.1, NLRC4, LLNLF-173C4.1, AC004069.1, MKNK1, FEM1AP3,
DEFB129, AC012314.19, GRIFIN, PTPRE, JAML, RPS16P5, RIPOR2, CD300LB, BTNL3, RRM2P3, CTD-3187F8.6, MYO1F, ATXN3L, RNASE8, SH3BP2, PCNPP5, AC007272.3, RP11-173E2.1, RP11-214J9.1, RP11-497H16.7, FGR, RP11-206L10.2, TAS2R62P, OR51I2, TREM1,
ARGFXP1, DYNLT4, IL18R1, RPL21P107, FFAR2, COX5AP2, CHST15, AC018755.18, PADI2, MIA-RAB4B, FGF6, RASSF2, APOBR, RP13-638C3.6, C5orf58, KCNE1, RP3-354N19.3, RPS3AP32, STXBP2, TMEM71, AL672296.1, HCK, CSF2RB, GCA, AC013264.1,
THEMIS2, FCGR3B, CEACAM3, RP11-4M23.4, NCF1B, HLA-W, ZNF534, CD53, DYSF, DOK3, CYTH4, RPL23AP61, RP3-369A17.6, CCNL1, PGS1, KRT19P4, PKMP5, NBEAL2, ARF4P2, AC138744.2, MMP25, IRAG1, RP11-1280N14.3, NCF4, CTC-454I21.3,
ELANE, CFP, ATG16L2, SNX18P23, PPP1R2B, PIK3R5, GABARAPL3, RP11-195C7.3, CD300LF, CTD-3214H19.12, IGHEP2, SEC14L1, B3GNT8, RAB33A, ASPRV1, AC010886.2, TERB2, DAAM2, PRAM1, TLR4, ARIH2OS, SPATC1, RP1-19N1.1, SDR42E1P5, RP11-203M5.6,
RELT, RP11-631M6.3, TLR6, CTB-50L17.14, ARHGAP42P5, RP11-494M8.1, RP11-597G23.1, TSPAN16, LILRA2, DENND3, MPPE1, TLR2, FPR1, LAT2, LRRK2, NPM1P25, CTC-250P20.2, RETN, RP11-384B12.2, LLFOS-48D6.2, RPL35AP26, RP11-327P2.7, HK3, HCAR2, VSIR,
AC010878.3, RP11-379K17.9, SLC25A37, SLC25A51P3, SUMO2P8, XXBAC-BCX105G6.12, RP11-100G15.12, ALG1L13P, RPSAP75, RP5-1041C10.3, ETF1P3, RP11-47G11.2, DUX4L50, RP11-23J18.1, PLK3, ALOX5, LRG1, GABARAP, FCGR1BP, RP11-423E7.1, RPS10P14, PLCB2, C19orf38, RP4-673D20.3, LCP1,
TRPC2, AC007000.10, AC133644.3, NLRP12, FMNL1, MPZL3, RP11-177C12.4, TBXAS1, MYD88, USP3, C16orf96, SLC43A2, SIRPB1, RP1-145M24.1, RP11-101O6.2, ALOX5AP, PADI4, CMTM2, ARRB2, TAAR2, TRPV5, RPS2P44, TRAF3IP3, LILRA5, NLRP6,
CD300A, BCL2A1, AC013474.4, ATP1B1P1, FTH1P20, PSMD8P1, RASSF5, RP11-290L7.3, PEAK3, DOCK5, RP11-829H16.5, CTC-527H23.1, S100A8, RPL26P9, RP11-848G14.5, SIGLEC14, HCLS1, ACSL1, C3orf86P, SIGLEC5, RNF24, MAP3K8, PPIAP2, ITGB2, CBX3P2,
REM2, RNF175, CELF2, BORCS8-MEF2B, RP11-69H7.2, C2orf80, YPEL3, SLC31A2, MPO, HIGD2B, EGLN1P1, RPL7AP64, MTHFS, RP11-452K12.6, SIRPB3P, KIAA0513, FCGR3A, SLC12A6, HAL, TMEM154, ABTB1, CHCHD4P5, HS3ST3B1, RP3-366N23.4, RPS7P4

Transcription factor: MXD1 (MAX dimerization protein 1)
